Organism: Homo sapiens
Source: Harmonizome dataset DisGeNET Gene-Disease Associations
Set type: disease
Association: gene-disease associations curated from genetic association studies
Measurement: genetic association by data aggregation from genome-wide association and other genetic association studies

Genes (122):
- ABCA13 (ATP binding cassette subfamily A member 13)
- ACOXL (acyl-CoA oxidase like)
- AKT1 (AKT serine/threonine kinase 1)
- ALDH1A1 (aldehyde dehydrogenase 1 family member A1)
- ALK (ALK receptor tyrosine kinase)
- AMOT (angiomotin)
- ANXA4 (annexin A4)
- APC (APC regulator of Wnt signaling pathway)
- APOA1 (apolipoprotein A1)
- ATXN2 (ataxin 2)
- AURKA (aurora kinase A)
- AURKB (aurora kinase B)
- BABAM1 (BRISC and BRCA1 A complex member 1)
- BRAF (B-Raf proto-oncogene, serine/threonine kinase)
- BRCA1 (BRCA1 DNA repair associated)
- BRCA2 (BRCA2 DNA repair associated)
- BUB1 (BUB1 mitotic checkpoint serine/threonine kinase)
- CALR (calreticulin)
- CAMKV (CaM kinase like vesicle associated)
- CCN1 (cellular communication network factor 1)
- CD274 (CD274 molecule)
- CDKL5 (cyclin dependent kinase like 5)
- CIAPIN1 (cytokine induced apoptosis inhibitor 1)
- CLDN3 (claudin 3)
- CLDN4 (claudin 4)
- CPEB3 (cytoplasmic polyadenylation element binding protein 3)
- CTNNB1 (catenin beta 1)
- CUEDC2 (CUE domain containing 2)
- DYRK2 (dual specificity tyrosine phosphorylation regulated kinase 2)
- EIF6 (eukaryotic translation initiation factor 6)
- EPHA1 (EPH receptor A1)
- EPHA5 (EPH receptor A5)
- ERBB4 (erb-b2 receptor tyrosine kinase 4)
- ERN1 (endoplasmic reticulum to nucleus signaling 1)
- FGFR2 (fibroblast growth factor receptor 2)
- FKBP10 (FKBP prolyl isomerase 10)
- FRY (FRY microtubule binding protein)
- GABRG3 (gamma-aminobutyric acid type A receptor subunit gamma3)
- GSN (gelsolin)
- HCN1 (hyperpolarization activated cyclic nucleotide gated potassium channel 1)
- HLA-B (major histocompatibility complex, class I, B)
- HMGA2 (high mobility group AT-hook 2)
- HNF1B (HNF1 homeobox B)
- HOXD3 (homeobox D3)
- HTRA2 (HtrA serine peptidase 2)
- JAK2 (Janus kinase 2)
- KCNH1 (potassium voltage-gated channel subfamily H member 1)
- KCNMA1 (potassium calcium-activated channel subfamily M alpha 1)
- KRAS (KRas proto-oncogene, GTPase)
- KRT8 (keratin 8)
- LAMA3 (laminin subunit alpha 3)
- LGALS3 (galectin 3)
- LRRK2 (leucine rich repeat kinase 2)
- LSS (lanosterol synthase)
- MAD2L1 (mitotic arrest deficient 2 like 1)
- MAP2K4 (mitogen-activated protein kinase kinase 4)
- MAP3K4 (mitogen-activated protein kinase kinase kinase 4)
- MARK1 (microtubule affinity regulating kinase 1)
- MAST1 (microtubule associated serine/threonine kinase 1)
- MLLT10 (MLLT10 histone lysine methyltransferase DOT1L cofactor)
- MSLN (mesothelin)
- MTDH (metadherin)
- MTX1 (metaxin 1)
- MUC16 (mucin 16, cell surface associated)
- MXI1 (MAX interactor 1, dimerization protein)
- MYO3A (myosin IIIA)
- NACC1 (nucleus accumbens associated 1)
- NANOG (Nanog homeobox)
- NEK10 (NIMA related kinase 10)
- NEK7 (NIMA related kinase 7)
- NEUROD1 (neuronal differentiation 1)
- NF1 (neurofibromin 1)
- NFKB1 (nuclear factor kappa B subunit 1)
- NME1 (NME/NM23 nucleoside diphosphate kinase 1)
- NOTCH3 (notch receptor 3)
- NTRK1 (neurotrophic receptor tyrosine kinase 1)
- OLFM4 (olfactomedin 4)
- PAX2 (paired box 2)
- PAX8 (paired box 8)
- PDCD4 (programmed cell death 4)
- PKN1 (protein kinase N1)
- PLEKHM1 (pleckstrin homology and RUN domain containing M1)
- PPA1 (inorganic pyrophosphatase 1)
- PRKCI (protein kinase C iota)
- PROK1 (prokineticin 1)
- PRPSAP1 (phosphoribosyl pyrophosphate synthetase associated protein 1)
- PTGS2 (prostaglandin-endoperoxide synthase 2)
- RAD51 (RAD51 recombinase)
- RAD51B (RAD51 paralog B)
- RAF1 (Raf-1 proto-oncogene, serine/threonine kinase)
- RALY (RALY heterogeneous nuclear ribonucleoprotein)
- RBL2 (RB transcriptional corepressor like 2)
- ROS1 (ROS proto-oncogene 1, receptor tyrosine kinase)
- RSF1 (remodeling and spacing factor 1)
- RSPO1 (R-spondin 1)
- SCN1A (sodium voltage-gated channel alpha subunit 1)
- SH2B3 (SH2B adaptor protein 3)
- SKAP1 (src kinase associated phosphoprotein 1)
- SLK (STE20 like kinase)
- SMARCD1 (SWI/SNF related BAF chromatin remodeling complex subunit D1)
- SNRK (SNF related kinase)
- ST14 (ST14 transmembrane serine protease matriptase)
- ST3GAL1 (ST3 beta-galactoside alpha-2,3-sialyltransferase 1)
- STK36 (serine/threonine kinase 36)
- TBX2 (T-box transcription factor 2)
- TEK (TEK receptor tyrosine kinase)
- TK1 (thymidine kinase 1)
- TLN1 (talin 1)
- TNFRSF14 (TNF receptor superfamily member 14)
- TP53 (tumor protein p53)
- TRIM24 (tripartite motif containing 24)
- TRPM7 (transient receptor potential cation channel subfamily M member 7)
- TRRAP (transformation/transcription domain associated protein)
- TTC28 (tetratricopeptide repeat domain 28)
- TTN (titin)
- TUBA1C (tubulin alpha 1c)
- TUBB4B (tubulin beta 4B class IVb)
- UBE2N (ubiquitin conjugating enzyme E2 N)
- UCP2 (uncoupling protein 2)
- USHBP1 (USH1 protein network component harmonin binding protein 1)
- YAP1 (Yes1 associated transcriptional regulator)
- ZMYND10 (zinc finger MYND-type containing 10)

Gene list: Ovarian Serous Adenocarcinoma
Link: https://www.disgenet.org/browser/0/1/0/C1335177
